# Pank1

Organism: Mus musculus
Source: miEAA, miRTarBase mature

microRNAs (3):
mmu-miR-19b-3p, mmu-miR-17-5p, mmu-miR-301b-3p
